# CBC184 (BICD2)

Organism: Homo sapiens
Source: Harmonizome dataset NURSA Protein Complexes
Set type: protein complex
Association: protein-protein complex associations by identification of protein in complex recovered using IP-MS
Measurement: protein complex by immuno-precipitation followed by mass spectrometry

Genes (239):
ABCF1, ACACA, ACTC1, ACTG1, ACTL6A, ACTL8, AHCTF1, ALYREF, API5, ARGLU1, ARHGEF2, ARHGEF7, ARMC7, ASNS, ATP8B4, BICD1, BICD2, BRCA2, BTAF1, C4B, CALD1, CCAR2, CCN2, CD2BP2, CDC5L,
CFAP20, CHD8, CNNM3, COPZ1, CPSF7, DCD, DCLK1, DDX17, DDX21, DDX23, DDX3Y, DDX46, DDX5, DDX50, DDX52, DHX15, DNAAF10, DNMT1, DNTTIP1, DSG1, DSP, ECT2, EEF1A2, EFTUD2, EIF2S1,
EIF4A3, ERCC2, EWSR1, EXOSC1, EXOSC10, EXOSC4, EXOSC6, EXOSC8, FIP1L1, FNBP4, FUS, GCN1, GGN, GIT1, GREB1, GTF2H3, GTF2I, GTF3C1, H2AC7, HDAC1, HDAC2, HEATR1, HNRNPA1, HNRNPA2B1, HNRNPA3,
HNRNPD, HNRNPK, HNRNPM, HNRNPR, HNRNPU, HSP90AA1, HSP90AB1, HSPA1B, HSPA1L, HSPA2, HSPA5, HSPA6, HSPA8, IFIH1, IGFBP3, ILF2, IQUB, KCNRG, KIF23, KIFC1, KMT5A, LGALS7B, LMNA, LRRC8A, LUC7L,
LUC7L2, LUC7L3, MAD1L1, MAN2A2, MAST2, MATR3, MDC1, MED14, MED30, MIDEAS, MKI67, MRE11, MTA2, MTREX, NADK, NAT10, NCBP1, NHP2, NMNAT1, NOLC1, NONO, NOP56, NUCLEOLIN, NUMA1, PARP1,
PBRM1, PCBP1, PCBP2, PCBP3, PCYT1A, PCYT1B, PKP3, PLEC, POLDIP3, POLR1A, POLR1B, POLR1C, POLR1E, POLR1G, PPIL4, PRDX1, PRKDC, PRPF19, PRPF3, PRPF38A, PRPF40A, PRPF6, PRPF8, PSMD9, PTBP1,
PTPRC, PUF60, RACGAP1, RAD50, RAVER1, RBBP4, RBBP6, RBM10, RBM15, RBM25, RBM26, RBM27, RBM39, RFC1, RFC2, RFC3, RFC4, RFC5, RIF1, RPL11, RPL13, RPL31, RPL8, RPLP2, RPRD2,
RPS14, RPS16, RPS18, RPS3, RPS3A, RPS4Y2, RPS8, RUVBL1, RUVBL2, SART1, SCAF8, SF3A1, SF3B2, SF3B3, SFPQ, SFSWAP, SLC9C1, SNRNP200, SNRNP40, SNRPA, SNRPA1, SNRPD3, SNRPN, SNU13, SP1,
SRP14, SRRM1, SRRM2, SRRT, SRSF1, SYNCRIP, TAF10, TANC2, TARDBP, TBL1XR1, TBL3, TCOF1, TLK2, TMPO, TOP1, TOP2A, TOP2B, TOX4, TRIM25, TRIM39, TUBA1B, TUBA1C, TUBA3E, TUBB, TUBB2A,
TUBB4B, TUBB6, U2AF1, UBA52, UGDH, USP39, VIRMA, WDR36, WTAP, XRCC5, ZC3H18, ZDHHC6, ZNF202, ZNF852
